Organism: Homo sapiens
Source: Enrichr library ProteomicsDB 2020
Set type: proteins with high abundance in a cell line or tissue by mass spectrometry
Resource: https://www.proteomicsdb.org/

Genes (164):
ADAT1, AHDC1, ALYREF, AQR, ARHGAP39, ARID2, ATF3, BANP, BARD1, BAZ2A, BCAS2, BCOR, CASZ1, CBFA2T2, CBX1, CBX3, CDCA8, CELF1, CENPB, CENPF, CEP290, CHTOP, CPSF3, CSE1L, CSPP1,
DBN1, DDX21, DDX47, DDX5, DEPDC7, DHRS2, DHX9, DPYSL5, EIF4A3, ELAVL1, EPC1, EPHB6, ERH, EVI5, FAAP100, FAM111A, FBL, FBXO11, FBXO28, FCER1G, FOSL2, FUS, GTF2IRD1, H1-0, H1-1,
H1-10, H1-2, H1-4, H2AC21, H3-3B, H4C9, HMGA1, HNRNPA1, HNRNPA2B1, HNRNPA3, HNRNPC, HNRNPDL, HNRNPF, HNRNPH3, HNRNPK, HNRNPL, HNRNPM, HNRNPR, HNRNPU, ILF2, ILF3, IQSEC2, ITGB8, JUN, KDM6A,
KHDRBS1, KIF18B, KIF20A, KIF20B, LARP6, LATS1, LIMA1, LMNA, LMNB1, LMTK2, LYST, MACROH2A1, MACROH2A2, MAD2L2, MAN2C1, MANSC1, MATR3, MDC1, MED13, MRPL51, MYC, NAT10, NFIC, NONO, NPM1,
NUCLEOLIN, NUMA1, PABPN1, PELP1, PHF12, PHF21A, PLRG1, PLXNA2, POLI, POLR2K, PPHLN1, PPIB, PPP1CB, PRPF19, PSMB6, RAD54B, RALY, RBM14, RBM25, RBM3, RBM8A, RBMX, RCC1, REST, RGL2,
RPAIN, RPP14, RPS13, RPS19BP1, RSL1D1, SARNP, SENP6, SFPQ, SHPRH, SIK2, SLC16A1, SLTM, SMARCA1, SNRPD1, SNRPD2, SNRPD3, SNRPF, SNX14, SREBF2, SRSF1, SRSF10, SRSF6, SRSF7, SRSF9, STARD13,
SUMO1, SYNPO, TAF15, TBX3, TFAM, TNRC6C, TOP2A, TPCN1, TRA2B, TRERF1, TTC21B, USP40, WDR18, ZMYM4

Gene set: Bone U2-OS BTO:0001938 NUC BioRep3 heavy
